# breast neoplasms; neoplasms, germ cell and embryonal; ovarian neoplasms

Organism: Homo sapiens
Source: Harmonizome dataset GAD Gene-Disease Associations
Set type: disease
Association: gene-disease associations curated from genetic association studies
Measurement: genetic association by data aggregation from genome-wide association and other genetic association studies

disease cluster belonging to disease group cancer (Genetic Association Database)

Genes (9):
ALDH1A1, ALDH3A1, CYP2B6, CYP2C19, CYP2C9, CYP3A4, CYP3A5, GSTA1, GSTP1
